Organism: Sus scrofa
Source: Gene Ontology annotations
Aspect: molecular function
Evidence codes: IEA electronic annotation

Genes annotated directly (1):
- SLC28A1 (solute carrier family 28 member 1): enables, IEA

Further genes annotated to more specific terms (10):
- SLC15A4 (solute carrier family 15 member 4)
- SLC19A2 (solute carrier family 19 member 2)
- SLC19A3 (solute carrier family 19 member 3)
- SLC22A1 (solute carrier family 22 member 1)
- SLC22A2 (solute carrier family 22 member 2)
- SLC25A19 (solute carrier family 25 member 19)
- SLC38A3 (solute carrier family 38 member 3)
- SLC38A5 (solute carrier family 38 member 5)
- SLC44A4 (solute carrier family 44 member 4)
- SLC66A1 (solute carrier family 66 member 1)

GO term: azole transmembrane transporter activity
Enables the directed movement of azoles, heterocyclic compound found in many biologically important substances, from one side of a membrane to the other.
Identifier: GO:1901474
Parent terms: is a transmembrane transporter activity
Child terms with annotated genes: L-histidine transmembrane transporter activity (4); thiamine transmembrane transporter activity (6)
